Organism: Homo sapiens
Source: miEAA, miRWalk GO mature

microRNAs (34):
hsa-let-7b-5p, hsa-miR-1-3p, hsa-miR-103a-3p, hsa-miR-106b-5p, hsa-miR-122-5p, hsa-miR-124-3p, hsa-miR-125b-5p, hsa-miR-132-3p, hsa-miR-148b-3p, hsa-miR-155-5p, hsa-miR-16-5p, hsa-miR-17-5p, hsa-miR-181a-5p, hsa-miR-192-5p, hsa-miR-21-5p, hsa-miR-215-5p, hsa-miR-221-3p, hsa-miR-23a-3p, hsa-miR-26b-5p, hsa-miR-27b-3p, hsa-miR-30a-5p, hsa-miR-30c-5p, hsa-miR-30e-3p, hsa-miR-31-5p, hsa-miR-324-3p,
hsa-miR-335-5p, hsa-miR-373-3p, hsa-miR-378a-3p, hsa-miR-615-3p, hsa-miR-7-5p, hsa-miR-877-3p, hsa-miR-92a-3p, hsa-miR-93-5p, hsa-miR-98-5p

microRNA set: GO0051117 atpase binding
